negative regulation of smooth muscle cell migration
Macaca mulatta, Gene Ontology annotations

Any process that stops, prevents, or reduces the frequency, rate or extent of smooth muscle cell migration.

Identifier: GO:0014912
Parent terms: is a regulation of smooth muscle cell migration; is a negative regulation of cell migration
Regulates: negatively regulates smooth muscle cell migration
Child terms with annotated genes: negative regulation of smooth muscle cell chemotaxis (3); negative regulation of vascular associated smooth muscle cell migration (4)
Aspect: biological process
Evidence codes: IEA electronic annotation

Genes annotated directly: involved in, IEA (6):
BMPR1A, IGFBP3, IGFBP5, SERPINE1, SLIT2, TRIB1

Further genes annotated to more specific terms (6):
- CORO1B (coronin 1B)
- PRKG1 (protein kinase cGMP-dependent 1)
- MEF2C (myocyte enhancer factor 2C)
- AIF1 (allograft inflammatory factor 1)
- ADIPOQ (adiponectin, C1Q and collagen domain containing)
- MYOCD (myocardin)
